Organism: Homo sapiens
Source: Human Phenotype Ontology gene annotations

Genes with this phenotype in their diseases (6):
- GJA5 (gap junction protein alpha 5): chromosome 1q21.1 deletion syndrome (OMIM:612474, 1/21)
- MAP3K20 (mitogen-activated protein kinase kinase kinase 20): Split-foot malformation-mesoaxial polydactyly syndrome (ORPHA:488232, frequent)
- TFAP2B (transcription factor AP-2 beta): Char syndrome (ORPHA:46627, occasional)
- GLI3 (GLI family zinc finger 3): Pallister-Hall syndrome (OMIM:146510)
- GJA8 (gap junction protein alpha 8): chromosome 1q21.1 deletion syndrome (OMIM:612474, 1/21)
- RAB34 (RAB34, member RAS oncogene family): orofaciodigital syndrome 20 (OMIM:620718, 2/4)

Phenotype: Mesoaxial foot polydactyly
The presence of a supernumerary toe (not a hallux) involving the third or fourth metatarsal with associated osseous syndactyly.
Identifier: HP:0010112
Synonyms: Central polydactyly of feet
Parent terms: is a Foot polydactyly; is a Mesoaxial polydactyly
